Compound: RO4514610-000
Species: Homo sapiens
Database: Probes & Drugs

Targets (7):
- ACOX1 (acyl-CoA oxidase 1): inhibitor; biochemical pActivity 5.66
- CCND1 (cyclin D1): biochemical pActivity 7.85
- CDK1 (cyclin dependent kinase 1): biochemical pActivity 7.55
- CDK16 (cyclin dependent kinase 16): inhibitor; biochemical pActivity 6.14
- CDK17 (cyclin dependent kinase 17): inhibitor; biochemical pActivity 6.14
- CDK2 (cyclin dependent kinase 2): inhibitor; biochemical pActivity 6.32
- CDK4 (cyclin dependent kinase 4): biochemical pActivity 7.85
